Organism: Xenopus tropicalis
Source: Gene Ontology annotations
Aspect: molecular function
Evidence codes: IEA electronic annotation; ISS sequence or structural similarity

Genes annotated directly (2):
- meaf6 (MYST/Esa1-associated factor 6): contributes to, ISS
- kat7 (lysine acetyltransferase 7): enables, IEA

GO term: histone H3K14 acetyltransferase activity
Catalysis of the reaction: acetyl-CoA + histone H3 L-lysine (position 14) = CoA + histone H3 N6-acetyl-L-lysine (position 14).
Identifier: GO:0036408
Synonyms: histone acetylase activity (H3-K14 specific); histone acetyltransferase activity (H3-K14 specific); histone H3-K14 acetyltransferase activity; histone lysine N-acetyltransferase activity (H3-K14 specific)
Parent terms: is a histone H3 acetyltransferase activity
